Organism: Homo sapiens
Source: TFLink, small- and large-scale evidence

Targets (1764):
ZBTB33, CPLANE2, GON4L, IFT20, TOMM20, STK38, PPP1CA, NME7, RPS6KA3, ANAPC11, E2F1, ATAD3A, CENPS, PELI2, NFX1, YTHDF1, CETN2, GTF3C1, MPHOSPH9, ZNF653, ZYG11B, ZFYVE27, CCDC51, NAPEPLD, BCL9L,
TMEM219, NTNG2, SENP3, MRPL49, TEX264, PDP1, SMIM26, VMA21, COQ2, RANBP1, C6orf52, RMND1, IRGQ, GTSE1, KATNIP, MORC3, CLCN5, ZNF169, TMED3, CDS2, SCAF4, HERC4, MKNK1, SBNO1, CBX6,
KIF18A, TRNAU1AP, ZNF517, ACTR1B, SLC25A32, PGAP2, XPO6, NUDT18, INPP4A, C2orf92, PTCD2, PFDN1, BCKDHB, EXOSC9, LAMP1, BUD23, ZBED4, MRPL45, ROCK1, STARD6, TPRKB, NSMCE2, HDAC7, FANCA, NT5C2,
CYB561D2, CCPG1, CRK, RALB, WASHC5, RAB11A, RBM15B, EXOC6, CACUL1, TRAPPC1, CCNT1, PPA1, EMC3, UBXN2B, ZBTB21, METTL15, ZNF547, HNRNPM, MEST, IDH1, MTA2, LINS1, TPR, ORAI1, ANLN,
WDR59, SCLT1, ALG11, BCAS2, POLR3E, SSR1, MDM4, DCUN1D4, TENT5C, HAUS3, MCM3, CNST, C1orf74, DDX42, ABTB1, NKTR, DIDO1, USP39, REXO2, GMCL1, NIPA2, ACYP2, SLC49A4, HSD11B1L, TOLLIP,
UQCC4, ANK2, MAX, LSS, SRRM5, WDR43, GTF3A, HSDL2, FBXW8, LINC02694, LPIN2, FLVCR1, COX7C, ZNF865, ASCC1, PMM1, ELL, RAD50, DSN1, BLZF1, SKIC3, LARS1, NWD1, U2AF2, MORN1,
BLOC1S2, CEP83, USP21, LIAT1, CLPTM1L, RPL23, DHDDS, CLIC4, CYCS, TMEM201, OSTF1, SUPT5H, NAE1, RECQL5, MPHOSPH6, STK17A, TBC1D25, SEC14L1, NBN, CDC27, MTFR1, TMEM41A, SLC71A2, MROH1, SLC67A1,
DCAF13, CORO7, HNRNPH1, MRPL57, IRF2, MRPL14, ZNF696, ADPRS, NCDN, ATPSCKMT, SRM, TRNT1, ARFGAP3, BOP1, COX6A1, AKAP17A, RNF7, UBTD1, PRELID1, PSMD2, NMRK1, RAB1A, POLR2M, CBX1, VPS51,
TGIF2-RAB5IF, ESYT2, SSU72, TPCN2, CHMP4B, NUP107, SMG9, CCNL2, ZXDC, OAZ1, ZDHHC4, OLA1, CNOT4, EZH1, PPIL4, CRELD1, ZFP90, ANGEL1, ACACA, ALKBH6, CWF19L2, SSNA1, PUSL1, CCNL1, AATF,
TRAPPC3, EDEM1, KRT80, DLGAP4, DNAJB2, HEXA, POFUT2, PDHB, SERTAD1, KMT5B, MGMT, ELP3, OXA1L, CARS2, DIABLO, SRPRA, PARD6B, NDUFV2, IQGAP1, RFT1, WIPI2, USP22, FADD, TUT1, ZFAND3,
ZYX, LUC7L2, FAHD1, PTPN23, CCNG1, SNRNP70, PIP5K1B, ATP6V1D, NOC4L, BICD2, SPATS2L, NDUFA8, HCFC1, EIF2S2, PTOV1, ANKRD24, PDIK1L, MORN5, CINP, PHF19, DNAJC5, EHMT1, AKAP13, GNAI2, PPP1R15B,
PSMD3, PIGP, TRIM23, FPGT, KIAA1143, POLR2D, SPPL2A, TNNI3K, UBE2F-SCLY, MRPL55, TMEM50A, PARN, MADCAM1, PAICS, PCGF3, TELO2, RAB5C, USP10, GPR155, SRSF2, HMGB1, EDEM2, SLC4A1AP, MYCN, MLXIP,
PRKAB2, SEC22C, PTPN2, CDKN2AIP, RBKS, RHOT2, YWHAZ, TCEANC, UCKL1, DCAKD, FUNDC2, CUL3, TMEM63B, TRIAP1, EFCAB5, EEIG2, SMAP1, BTBD7, TRMT2A, ARMC6, ATP6V1G1, PAIP2B, IL5RA, RWDD3, HGSNAT,
TGFB1, MBD1, ZNF335, PWP1, TRMT44, ERI1, NAA16, ACOT8, AKIRIN2, RPS6KB2, ASXL2, TM9SF3, YRDC, SLC38A9, CDK11A, ELMOD3, PNKD, C1orf226, CISD1, ANKH, ARHGEF37, DMXL1, IER2, BTG1, HSP90AA1,
SEPSECS, MGA, NDEL1, RPS8, RFXANK, TMEM127, SAE1, DAD1, SLC1A5, COP1, ORMDL3, ATP6V1F, KIAA0586, HSPA8, ASDURF, RHOQ, CRKL, VPS11, ENY2, YES1, C4orf33, RNF19A, PLRG1, CHORDC1, IFT140,
MED29, INO80B-WBP1, YEATS4, SDHA, NR2C2AP, AFF1, ANKRD26, AKIP1, BSG, PURB, TRIT1, SLC38A12, RAB3GAP2, CWC25, RPS29, DHTKD1, PIGN, PAOX, PREB, YKT6, NUP214, ERLIN2, PPM1F, RNF123, PDLIM5,
ATF6B, SEC23B, TMEM175, PIMREG, TMBIM6, EIF2AK1, ST20, SUPT4H1, LSM5, RCBTB2, POLH, DYNC1H1, HES4, C11orf71, JUND, MEF2D, NOP56, GPSM3, KIF22, SIL1, GARS1, CUL5, AP2M1, HSF1, C1orf159,
KLF10, NKG7, ATP5MJ, PATL1, BCKDHA, RBAK, MSH2, PCMTD2, AP2B1, HASPIN, RPL38, GABPA, DNMBP, ATP5PF, TSPAN31, C11orf68, METTL9, YPEL1, MLH1, RTL10, ZFP36L1, NAA15, TRA2B, ERCC1, TNPO1,
OSTM1, SBF1, NUP188, YARS1, ACAP3, ABHD5, RALGDS, USP8, FAM120B, UBE2J2, AGO1, TMEM91, HOMEZ, DNAJA3, GNL1, ABCA3, TOMM6, MZT2B, NR4A1, STXBP3, SLC35F5, TTLL12, TMEM43, REXO1, DERL2,
MTHFD1L, UMAD1, ZNF554, CHD8, BUB1B, RBM47, ZNF106, MOK, MLLT3, ALG5, BLOC1S4, SPHK2, PLEKHH3, ATG5, FSCN1, RPL10A, NOLC1, MATR3, ZNF514, OXSM, UBQLN1, SPAG9, ARSG, SRSF10, PPFIA3,
NELFE, SDCCAG8, POLR2H, ANAPC16, CCT5, UBTF, ITGB1BP1, ZFX, NDUFAF3, KCTD6, ATMIN, BUD31, DALRD3, LGALS12, MBD6, MYORG, CMIP, PYCR1, PTK2B, INTS6, SURF4, THAP12, METTL2A, TRAPPC2B, CBX3,
TTLL5, CSNK1A1, SMIM14, ARMC8, AP4E1, MED15, HIBCH, CPTP, ATF3, PDRG1, ZNF460, TAB1, ZNF576, ERCC5, CIC, LIPA, SCAP, COA8, EXOSC5, RPS28, RPL3, ANKRD11, LRP3, THADA, FAM193A,
SLC35B3, EDRF1, BICRAL, HGS, GCDH, KXD1, CCDC124, XPO7, SCARB1, EXOSC8, PRPF39, SMARCAD1, CTBP1, CDYL, PPP1R21, SNAPC5, PAFAH1B1, PIK3IP1, DDIT3, CKLF-CMTM1, GAK, CNTROB, TM9SF2, MFSD11, CYSRT1,
FBXO45, TNKS2, TFB2M, CCDC121, TM2D3, EIF3E, H2AC6, FAM220A, PER1, CPNE1, CMTR2, PRKAR2B, SNRNP200, PRKAB1, PIAS4, CERT1, RAC1, PGAM1, WNT10A, CHMP2B, ZNF706, CXorf38, HEXD, CCDC97, CANT1,
CASP3, ZNF217, SEC61A1, APH1B, GHITM, NSUN6, TDRD7, UBE2K, NUP98, IST1, RNF126, SIX5, CUEDC1, SLC36A4, F8, COPA, MARS1, STRIP1, UBXN4, ATP5MC2, MEX3D, CCDC93, SRRD, HAUS5, UBAC2,
JMJD4, ZNRF2, FBXO15, STKLD1, ZNF420, HOOK3, TDP1, ERLIN1, AP3D1, STXBP1, ZIK1, CAT, ZNF2, EID1, ATP7A, P4HB, DYNLL2, AP1M1, XXYLT1, POP7, NUDT13, C9orf43, ZSWIM6, AP4M1, PPP3R1,
ITGAE, ATP2A2, DLL1, TBC1D8, N4BP1, SNX13, MTG1, RAPGEF3, MRPL12, SLC39A13, MTCH2, CIAO1, SLC9B1, TFRC, NISCH, TGIF2, ABHD10, EFHC1, SMC2, RAD21, NUSAP1, NGLY1, RPP38, MIF, RABL6,
CDCA5, GVQW3, WDR89, PIK3C3, NUTF2, RNF213, HMBS, XPC, TIGD5, TOP1, CUTA, ZBTB10, NAPB, CYBC1, TRAPPC13, C18orf32, ZFTRAF1, ANAPC10, MAPK14, IBA57, TMEM170B, PRMT9, PIERCE2, COPB2, DONSON,
NCSTN, PIKFYVE, EIF1, TRIM28, CLUH, STOML1, R3HDM2, CDK12, LTN1, PGS1, S100PBP, PIGT, CDPF1, CIB1, OCIAD1, RAP1GDS1, HECA, ABCF3, UBXN7, GTF2H3, UBA1, TRAP1, RRAGC, GPATCH11, CDCA4,
CDC34, AMZ2, ATF7IP, TSSK3, KIF15, STT3A, SLC9A1, MAGOH, SART1, MEAF6, PHPT1, FXYD2, EIF5, C4orf46, REV1, RAD1, NOB1, RILPL2, PRPF3, SMAD5, HEATR5B, RBAK-RBAKDN, CDK4, DLEU1, DNAJB6,
CDC6, VCPKMT, MAPKBP1, MRPL44, RNF149, KLHDC10, AAMP, OSCAR, DDA1, AHCYL2, SELENOO, SARDH, LDLR, LSM2, EP400P1, GDF15, BTRC, COX8A, ATP5MC1, RIMOC1, EMC6, TIMM9, ZC3H10, OGFOD3, PTBP3,
CCAR1, ZNF784, ARHGAP45, ADRM1, MRPL20, NUF2, KLHL2, LYSET, COMMD8, RNF6, LRWD1, NAA50, WDTC1, AKAP1, HOXB9, DDI2, LARP4B, TEX30, CASD1, INTS7, MAP2K7, C18orf54, ZNF12, VPS4B, PPP2R5B,
BAMBI, DISP2, SPATA1, BMP2K, PDXP, DCUN1D3, ARL5B, PDAP1, FBXO34, DNAJC30, BCL2L15, RETSAT, DCPH1, SDHB, ARPC2, PCGF5, CANX, ZNF185, TBC1D10A, LGALSL, WEE1, NPEPPS, NPM1, GSKIP, CHCHD4,
SAP30BP, GID8, TMEM70, CABIN1, LDHA, HAGH, MKS1, RBM42, TBCD, RNF139, LIAS, PARD6A, TBC1D5, UNC79, TDRKH, TERF2IP, SLC7A1, CRLF3, RANBP3, RHOT1, AKR7A2, STX18, MAP2K3, RPL22L1, HMGN4,
STK4, NDUFC1, ERICH1, RPL18, ODAD1, WFDC3, RIC1, USP14, LARP1B, KYAT1, CNNM4, TECPR2, IGF1R, RPL8, FRA10AC1, ATP6V1C1, EXOG, PRCC, RFC3, ZFP14, RBM39, PRPF6, ERP29, TMEM39A, DYNC1LI1,
PLOD3, EXOSC10, MAST2, MCOLN1, P4HA1, RCE1, ZDHHC7, STIM2, DDX19A, GPAA1, POLE3, KIFC2, ZNHIT1, RBM7, COQ10B, ACTB, INPP5K, UBA52, MAD2L1, FOSL2, UXS1, LRRC59, XPO5, AKAP5, TOP2B,
TSLIG3A, CD2AP, RAB5IF, MED13L, TXNL1, SACS, ZNF175, CPSF3, LGALS3, ENTPD6, PLPP1, DBP, NARS2, IARS1, SNAP23, WDR20, BRWD3, TRMT6, ADAM10, LSG1, RTF2, UQCR11, LMBR1, HPS4, SPDL1,
RAB4A, GNB2, TBL3, DDX23, TK1, GNAS, SPTAN1, RCC1, GPBP1, MRGBP, PRICKLE4, COA5, AP1AR, MLF2, PRMT5, SLC31A1, FBXL6, IER5, ARPC1A, MRPS6, INO80B, ARF1, CKAP2L, ZHX3, DCAF8,
PAPOLA, EIF2S3, RAP2B, CCDC87, ZNF79, FAU, SIRT6, SYCE2, NOXO1, GAS7, THAP9, SCFD2, TXN2, PIGS, CENPU, HSPE1, PRKRIP1, SLX4, HAPSTR1, UQCRC1, TUT4, HINFP, RAD23A, GTF2F2, ICAM2,
VPS8, LYRM1, PITRM1, FOSB, RBM17, CTSD, NUDCD1, CDC45, OPA3, BICDL1, SIK3, ING5, STX6, SYNJ1, UBE2F, NAGK, APOO, ACD, GLCCI1, PPFIA1, RAD18, TXNDC16, ARID4B, MIF4GD, ZZEF1,
RAD9A, CHCT1, PPP2R2D, BMPR2, TIGD2, BRK1, UFD1, ZCCHC24, NDUFA12, TIMM44, MAP1LC3B, ZNF567, COPS8, U2AF1L4, RDM1, COX18, MCM8, KIAA0319L, C11orf24, UTP11, LIN54, USP32, AP1S1, MYCBP, IMMT,
ASNSD1, DNTTIP1, PDCD6, RMDN3, NUP153, ANKRD40, MTRFR, ZNF184, ENO1, NUB1, PIGM, RELCH, RNASEH1, C4orf36, PPAT, NEIL2, SCO2, C8G, ARMC7, CARNMT1, CFAP410, AKAP8, FAM32A, FKBP15, TRIM31,
SLC35H1, PA2G4, NUDT3, C1orf122, RPL5, TCAIM, MEF2C, H2AC12, STYX, DRAP1, ODR4, MED9, TNRC6C, C5orf22, TSN, TFG, LRRC1, XRCC2, SLC7A11, DUSP1, TMUB2, KDM2A, EID2, MORF4L1, DOLK,
MAPK1, DEDD2, ACO1, PCGF6, PSENEN, SEPTIN9, BTG2, TASOR2, UBAC1, UBE4A, WDR18, MBD5, MTHFS, ESCO1, TSSC4, AGR2, TK2, SPAG1, NAMPT, ZNF280B, OSBP2, WDR4, EPM2AIP1, HK2, AKAP10,
DSCC1, TBCC, YIPF2, GLUD1, YWHAB, MRPS15, MTG2, LYSMD1, TMEM79, SF3B1, SDR39U1, SUN1, ARMC5, NCAPG, TOR1AIP1, BRIX1, FRG1, PPCDC, LIMK1, RTN4, UBE2V2, RNF145, MEF2A, ATG7, MRPL24,
XRCC1, CENPT, ZBTB14, ADISSP, PRIMPOL, GAREM1, TEPSIN, TRAPPC2, KARS1, HNRNPL, RAB3A, TLE6, RNF43, TPM4, NDST2, BCL6, CKLF, ZNHIT2, FMC1, TNFAIP1, THOP1, TARS1, RFX2, CRAMP1, ADORA2A,
TMEM222, CSK, ATP6V1E2, MRPL30, GPN1, ISG15, ZCCHC4, ZNF675, CLP1, NEDD4, SNAP47, RAB35, RER1, CEP170, TAOK2, GZF1, SSH1, STAT1, ZFP69B, TPT1, RALBP1, NR3C1, PFAS, MYO15B, ZMPSTE24,
SLC52A2, FSTL4, HM13, HAUS6, PHF20L1, PEX16, SEC16A, RIOK3, SAFB2, ANKRD10, POLN, CCS, RRP12, ACTN4, SIGIRR, UNC50, DPP9, NPRL2, SLC3A2, OTUD1, FAF1, ISCU, KRAS, ZNF180, ATXN1L,
PLA2G6, KHDRBS1, LIMD2, SETD9, MOAP1, TEX22, ZNF3, POLA2, GDPGP1, BRD2, MED4, TMX3, AFMID, ZC3H3, CRTC1, HNRNPU, CBLL1, EIF3A, ZNF559, ZWINT, JSRP1, NUMA1, PSME4, KNTC1, ZNF536,
RBM12, SSX2IP, TMEM250, RETREG3, CD47, EXOC1, SHLD3, PIM1, RSBN1L, TMEM187, RAD23B, BAG3, NDUFV3, SHC4, PIAS2, QTGAL, ANAPC2, WDR53, CMC1, TLE4, DYNC2I1, ZC3H15, CBX4, ARGLU1, SMPD1,
MYO9A, ZNF684, CC2D1B, CHMP5, DKC1, AK7, EXOSC7, RAB24, RACGAP1, MST1, ZNF775, RANGAP1, PCDH9, SKIC2, EEF1A1, SIRAL2, HSPD1, ANO10, RPL27, ZNF329, NFE2L2, DCAF7, COG6, TMEM116, AQR,
PEAK1, CARS1, MIS18A, PTTG1IP, SRSF8, ACAD9, MED11, RPA3, UQCC1, LRRC14, CREBBP, PIK3CB, KLHL22, CPXM1, GPAM, RPL4, TUBD1, TMBIM4, DTD1, ZDHHC3, SLC33A1, PUS7, TSC22D1, CENPS-CORT, DDX51,
PARK7, FAM151B, CIMIP6, EEF1D, GNPTAB, HSPH1, ARSK, CMTR1, NXF1, PCNA, INTS4, DTYMK, TBCA, NTPCR, USP28, DNASE1, SMPD4, BABAM2, TUBA1B, C2orf76, BAG1, TOPBP1, SUV39H2, IFT172, MCRIP1,
PLXDC1, OSER1, RPS23, SPEN, ZNF594, ZNF747, STAG1, MVD, MED26, LRRC8A, ATP2B1, ZNF611, GPCPD1, LRTOMT, GATC, TAX1BP3, KATNAL2, ALYREF, SLC44A1, SP4, YWHAH, OIP5, POLRMT, CAMK2D, ATP6V1A,
SNAPC2, ILF2, STX12, MRPS33, ATP9B, USF1, POP4, RABIF, IRF2BPL, PAF1, FAM177A1, CEP19, CCDC47, INKA2, DYNLT2B, TMEM14B, CHMP2A, TOM1, GEMIN2, TMA7, ESYT1, SAP30, KRR1, WDR73, KCTD16,
PARP6, TYW1, ETFDH, NHERF1, MAP3K9, LARS2, UBN2, IMPDH2, DMTF1, GRB2, RPA2, RASSF1, MMS19, SF1, SHLD2, TIPARP, GGPS1, AP2A2, FMNL3, PPP1R12C, LRRIQ3, NAF1, FNIP2, ZFPL1, RPL13A,
COL16A1, CDAN1, PABPC1, SLC5A3, METAP1, TTC3, WIPI1, ZDHHC20, BORCS8, RPS6KB1, CIRBP, NOL10, PPP6R1, PAPSS1, MVB12A, ERG28, TNFAIP3, FOXRED1, MAPK8IP3, AOPEP, NCAPG2, ZFYVE26, LDAH, IP6K1, TMEM160,
NDUFA7, SF3B5, RGS5, ZFAND2A, SYS1-DBNDD2, NECTIN2, CHMP1B, ATP6V0E2, CACTIN, TBC1D17, DDB2, MAPK6, ZNF527, MAP4K1, DEPDC5, PC, MIS12, MYH9, IPO11, FBXW7, EID2B, FRS3, NUP50, HILPDA, LETM1,
PELP1, RPL37A, TUBG1, IREB2, CASP9, SOS1, TIMM29, CNOT11, RPS3A, SLC66A1, ANTKMT, HERPUD1, PHF13, PPP1R11, FBXO31, DDX18, AHI1, PGBD4, H2AC21, TFPT, RSRP1, SLC25A1, ATP7B, GET1, MIER1,
MAFA, SREBF1, GSK3A, BCL9, ICMT, SRSF1, RRP7A, GTF2A1, MRPL17, NRBF2, NUDCD3, CLBA1, SPTBN4, ABCE1, NMT1, BIRC2, MARCHF8, NSDHL, NELFCD, BAG5, CDK11B, ARHGEF18, DNAJC27, RNF170, MNT,
BRF2, NDUFA3, ZNF84, SPECC1L, C2orf69, MCM7, AKT1S1, TTC1, DHX34, SKA3, RBM4, HAX1, PXYLP1, KIFAP3, TSEN15, KCTD13, CCDC102B, TRAM1, HNMT, FITM2, NCOA5, EXOC8, BCL2L14, ATP13A1, ILF3,
ZSWIM3, COPG1, INTS11, RSRC2, GLYCTK, NUCB1, SNX18, H4C1, PPIF, PSMD8, ASB7, DENND2B, MAGED2, CASP2, PIGX, IDH3B, ACBD4, MRPS23, ULK1, MIPEP, SUPT7L, MYPOP, NDUFAF8, ORC4, SIPA1L1,
INO80C, C19orf73, RAN, CCAR2, UBR4, MTIF2, USP34, ATP6AP1L, IFT88, MSMO1, RRP1, EIF2B1, GCNT1, MAGEF1, MEF2B, MAPKAPK5, RPL36, UBL7, HSPE1-MOB4, EIF3K, USP36, SKA1, MRPL36, RERE, MITD1,
CDK2AP2, CDKN2C, HNRNPA2B1, H6PD, NSFL1C, GNB1L, CKS2, WRNIP1, LIPE, SNX12, PPM1K, HSP90AB1, DBI, SURF6, SAFB, IFT81, ZNF7, CTNNBL1, DHX35, NECAP1, ATP13A4, OPA1, DENR, PLEKHG5, THG1L,
SDE2, GPI, ZBTB40, SH3KBP1, TIMM21, FGFBP3, TMEM41B, CYB5D2, NFAT5, EIF4G3, FBXW5, PIK3R1, TMX1, DTL, TSEN2, GRHL1, ARL16, NAT10, LAMTOR3, CSNK1G3, IFNAR1, SPG7, RNF24, NAT9, UBE4B,
HMG20A, RSL24D1, PARP2, HDAC2, HDGF, ENC1, PI4K2B, GFER, MFN2, DAGLB, MRTFA, PPP1CB, DCAF16, TPD52L2, ING1, RPS16, KIF3B, YIPF5, FBXO38, EGLN2, RAP1GAP2, GNAI3, PHF23, GATD1, DOP1B,
GINS2, REPIN1, PAK1IP1, TSPAN7, IPO4, PITPNB, ALKBH4, EFCAB11, HNF4A, SAP130, ELOC, DFFA, VDAC3, PSAP, AFTPH, GTF2H1, RPL9, TRMT61B, ABI1, CAPZB, CBL, SENP8, PRDM4, TPRG1L, GBA1,
TMED9, GMPS, OCC1, MRPL38, EVI2A, TRIM11, ARF4, DUSP10, FBXL19, ALKBH5, SRBD1, WDR82, LIMA1, DCTPP1, SUGP2, SPAST, XRCC5, ZNF526, CYRIB, CHID1, XPOT, ZNF177, TRIM35, HECTD4, SPRTN,
TRUB1, CCDC127, LARP1, EIF5A, KANSL3, ACOX3, DTWD1, USPL1, ZNF551, PUDP, RBBP7, ANAPC5, SYS1, MTHFSD, ASPSCR1, ZFAND2B, ZNF555, PSMA3, CBX8, UBALD2, EMC7, FAM13A, ATP1B3, GAA, EIF2S1,
LIN37, SCNM1, WDR81, SH3GL1, SENP2, PPM1A, SMG5, GPR137C, UTP6, PEX10, KHK, NUBPL, RAB20, SKAP2, SYNRG, SKI, GATAD2A, NR1H2, S100A11, PRPF31, SQLE, DCK, WASHC4, FZR1, ZNF674,
PRR3, PPP1R35, CHERP, MAPRE2, C15orf40, PLCB3, NAA25, STK40, HPS5, NFRKB, CHD2, TFAM, NEMP1, ERI2

Transcription factor: JDP2 (Jun dimerization protein 2)
